excitatory synapse
Mus musculus, Gene Ontology annotations

A synapse in which an action potential in the presynaptic cell increases the probability of an action potential occurring in the postsynaptic cell.

Identifier: GO:0060076
Parent terms: is a synapse
Child terms with annotated genes: parallel fiber to Purkinje cell synapse (47); asymmetric, glutamatergic, excitatory synapse (20)
Aspect: cellular component
Evidence codes: IBA biological aspect of ancestor; IC inferred by curator; IDA direct assay; IEA electronic annotation; IMP mutant phenotype; ISO sequence orthology; ISS sequence or structural similarity; NAS non-traceable author statement

Genes annotated directly (24):
- Nlgn2 (neuroligin 2): located in, IC PMID:15620359; ISO; IEA
- Slc17a8 (solute carrier family 17 (sodium-dependent inorganic phosphate cotransporter), member 8): is active in, IBA | located in, ISO; IEA
- Itga3 (integrin alpha 3): located in, IDA PMID:23595732
- Cntnap2 (contactin associated protein-like 2): is active in, IDA PMID:25918374; IMP PMID:25918374
- Elfn1 (leucine rich repeat and fibronectin type III, extracellular 1): located in, IDA PMID:23042292
- Lrrc4 (leucine rich repeat containing 4): located in, IDA (part of hippocampal neuron) PMID:16980967
- Shank1 (SH3 and multiple ankyrin repeat domains 1): located in, IDA PMID:18272690; IEA
- Syp (synaptophysin): located in, IDA (part of hippocampal neuron) PMID:16980967; ISO
- Fgfr2 (fibroblast growth factor receptor 2): located in, IMP PMID:20410112
- Gria1 (glutamate receptor, ionotropic, AMPA1 (alpha 1)): is active in, IDA PMID:25918374 | located in, ISO
- Eif4e (eukaryotic translation initiation factor 4E): located in, IEA; ISO
- Dlg4 (discs large MAGUK scaffold protein 4): located in, IDA (part of hippocampal neuron) PMID:16980967; IDA PMID:18272690; IDA PMID:29276473; ISO; 1 more
- Slc17a7 (solute carrier family 17 (sodium-dependent inorganic phosphate cotransporter), member 7): is active in, IBA | located in, IDA (part of hippocampal neuron) PMID:16980967; IDA PMID:17823315; IDA (part of CNS neuron (sensu Vertebrata); part of cerebral cortex) PMID:21356198; ISO
- Akap5 (A kinase anchor protein 5): is active in, IBA | located in, ISO
- Srpx2 (sushi-repeat-containing protein, X-linked 2): located in, ISS; ISO; IEA
- Syndig1 (synapse differentiation inducing 1): is active in, IBA | located in, ISS; ISO; IEA
- Nlgn1 (neuroligin 1): located in, IC PMID:10892652; IC PMID:17582332; NAS PMID:17582332
- Pde4b (phosphodiesterase 4B, cAMP specific): located in, IDA PMID:18983980
- Slc17a6 (solute carrier family 17 (sodium-dependent inorganic phosphate cotransporter), member 6): is active in, IBA | located in, ISO
- Dgki (diacylglycerol kinase, iota): located in, ISO PMID:21119615
- Shank3 (SH3 and multiple ankyrin repeat domains 3): located in, IC PMID:21423165; IEA
- Nrxn1 (neurexin I): located in, IC; NAS PMID:17582332
- Neto1 (neuropilin (NRP) and tolloid (TLL)-like 1): located in, IDA PMID:19243221
- Adcy8 (adenylate cyclase 8): located in, IDA PMID:14585998

Genes annotated directly: located in, ISO (20):
- Afdn (afadin, adherens junction formation factor)
- Baiap2 (brain-specific angiogenesis inhibitor 1-associated protein 2)
- Dbn1 (drebrin 1)
- Fmr1 (fragile X messenger ribonucleoprotein 1)
- Git1 (GIT ArfGAP 1)
- Gria2 (glutamate receptor, ionotropic, AMPA2 (alpha 2))
- Grin1 (glutamate receptor, ionotropic, NMDA1 (zeta 1))
- Grip1 (glutamate receptor interacting protein 1)
- Homer1 (homer scaffolding protein 1)
- Igsf11 (immunoglobulin superfamily, member 11)
- Lrrtm1 (leucine rich repeat transmembrane neuronal 1)
- Met (met proto-oncogene, receptor tyrosine kinase)
- Ntm (neurotrimin)
- Ntrk2 (neurotrophic tyrosine kinase, receptor, type 2)
- Pick1 (protein interacting with C kinase 1)
- Ptprf (protein tyrosine phosphatase receptor type F)
- Rab3gap1 (RAB3 GTPase activating protein subunit 1)
- Rapgef4 (Rap guanine nucleotide exchange factor (GEF) 4)
- Syt11 (synaptotagmin XI)
- Unc13a (unc-13 homolog A)

Genes annotated directly: located in, ISS; ISO (4):
- Bsn (bassoon)
- Nlgn3 (neuroligin 3)
- Nlgn4l (neuroligin 4-like)
- Palld (palladin, cytoskeletal associated protein)

Genes annotated directly: located in, ISO; IEA (5):
- Actr3 (ARP3 actin-related protein 3)
- Cacng3 (calcium channel, voltage-dependent, gamma subunit 3)
- Cyfip1 (cytoplasmic FMR1 interacting protein 1)
- Lrrtm2 (leucine rich repeat transmembrane neuronal 2)
- Syt1 (synaptotagmin I)

Complexes and other annotated entities (2):
- NLGN1(+SSA+SSB) - NRXN1-beta(-SS4) complex: located in, NAS PMID:17582332
- NLGN1(-SSA-SSB) - NRXN1-beta(-SS4) complex: located in, NAS PMID:17582332

Further genes annotated to more specific terms (61):
Adgrb3 Atp2b2 Atp2b3 C1ql1 C1ql2 Cadm3 Cadps2 Calb2 Cbln1 Cbln3 Chd4 Cntn6 Ctnna2 Elavl2 Epb41l1 Gnao1 Gnb2 Gnb5 Gng7 Gpm6a Gria3 Grid2 Grid2ip Grin2a Grin2b
Grm4 Grn Itgb1 Kcnh1 Kcnj3 Kcnj6 Kcnj9 Mgll Ogt P2rx2 P2rx4 P2rx6 Pclo Pfn1 Picalm Plcb4 Plxna4 Plxnc1 Ppfia4 Ppp3r1 Scn8a Sema3a Shisa6 Shisa7 Slc16a7
Slc1a6 Slc6a9 Snap91 Sort1 Sptbn2 Stxbp1 Susd4 Synj1 Tmem240 Unc13c Ywhah
